positive regulation of chondrocyte proliferation
Mus musculus, Gene Ontology annotations

Any process that increases the frequency, rate or extent of the multiplication or reproduction of chondrocytes by cell division, resulting in the expansion of their population. A chondrocyte is a polymorphic cell that forms cartilage.

Identifier: GO:1902732
Synonyms: positive regulation of cartilage cell proliferation; positive regulation of chondrocyte cell proliferation; up regulation of cartilage cell proliferation; up regulation of chondrocyte cell proliferation; up regulation of chondrocyte proliferation; up-regulation of cartilage cell proliferation
Parent terms: is a positive regulation of cell population proliferation
Regulates: positively regulates chondrocyte proliferation
Aspect: biological process
Evidence codes: IDA direct assay; IEA electronic annotation; IMP mutant phenotype; ISO sequence orthology; ISS sequence or structural similarity

Genes annotated directly (10):
- Comp (cartilage oligomeric matrix protein): acts upstream of or within, IMP PMID:17307734
- Dspp (dentin sialophosphoprotein): acts upstream of or within, IMP PMID:23900597
- Lef1 (lymphoid enhancer binding factor 1): acts upstream of or within, IMP PMID:30659184
- Ltf (lactotransferrin): involved in, ISS; IEA; ISO
- Mustn1 (musculoskeletal, embryonic nuclear protein 1): acts upstream of or within, IDA PMID:19410023; IMP PMID:19410023
- Pbxip1 (pre B cell leukemia transcription factor interacting protein 1): acts upstream of or within, IMP PMID:30659184
- Scube2 (signal peptide, CUB domain, EGF-like 2): acts upstream of or within, IMP PMID:25639508
- Sirt6 (sirtuin 6): involved in, IEA; ISO
- Six2 (sine oculis-related homeobox 2): involved in, IMP PMID:20515681
- Sox9 (SRY (sex determining region Y)-box 9): involved in, IEA; ISO
